Organism: Bos taurus
Source: Gene Ontology annotations
Aspect: cellular component
Evidence codes: IBA biological aspect of ancestor; IEA electronic annotation

Genes annotated directly (1):
- LOC112441635: part of, IEA

Genes annotated directly: part of, IBA (6):
POLR3A, POLR2F, POLR3GL, POLR3H, A0A3Q1LYQ0, POLR1D

Genes annotated directly: part of, IEA; IBA (5):
- CRCP (CGRP receptor component)
- POLR3C
- POLR3D
- POLR2E
- POLR3F

Genes annotated directly: part of, IBA; IEA (6):
- POLR1C
- POLR2H
- POLR2K
- POLR2L
- POLR3E
- POLR3K

GO term: RNA polymerase III complex
RNA polymerase III, one of three nuclear DNA-directed RNA polymerases found in all eukaryotes, is a multisubunit complex; typically it produces 5S rRNA, tRNAs and some of the small nuclear RNAs. Two large subunits comprise the most conserved portion including the catalytic site and share similarity with other eukaryotic and bacterial multisubunit RNA polymerases. The remainder of the complex is composed of smaller subunits (generally ten or more), some of which are also found in RNA polymerase I and others of which are also found in RNA polymerases I and II. Although the core is competent to mediate ribonucleic acid synthesis, it requires additional factors to select the appropriate template.
Identifier: GO:0005666
Synonyms: DNA-directed RNA polymerase III complex
Parent terms: is a DNA-directed RNA polymerase complex; is a nuclear protein-containing complex
